Organism: Sus scrofa
Source: Gene Ontology annotations
Aspect: biological process
Evidence codes: IBA biological aspect of ancestor; IEA electronic annotation; ISS sequence or structural similarity

Genes annotated directly (2):
- ITGB1BP1 (integrin subunit beta 1 binding protein 1): involved in, IBA; IEA
- APOD (apolipoprotein D): involved in, ISS

Genes annotated directly: involved in, IEA (7):
CUL5, PHLDB2, DMTN, DUSP22, RAB40C, RNF7, DLC1

GO term: negative regulation of focal adhesion assembly
Any process that stops, prevents, or reduces the frequency, rate or extent of focal adhesion assembly, the establishment and maturation of focal adhesions.
Identifier: GO:0051895
Synonyms: down regulation of focal adhesion formation; down-regulation of focal adhesion formation; downregulation of focal adhesion formation
Parent terms: is a negative regulation of cell-matrix adhesion; is a regulation of focal adhesion assembly; is a negative regulation of cell-substrate junction organization; is a negative regulation of cell junction assembly
Regulates: negatively regulates focal adhesion assembly
